Gene set: silent myocardial infarction
Species: Homo sapiens
Database: Harmonizome dataset DISEASES Text-mining Gene-Disease Association Evidence Scores
Set type: disease
Association: gene-disease associations from automated text-mining of biomedical literature
Measurement: association by text-mining

Genes (13):
- NCR3 (natural cytotoxicity triggering receptor 3)
- AMH (anti-Mullerian hormone)
- SCN5A (sodium voltage-gated channel alpha subunit 5)
- AGTR1 (angiotensin II receptor type 1)
- PPARG (peroxisome proliferator activated receptor gamma)
- APOB (apolipoprotein B)
- PF4 (platelet factor 4)
- TNNI3 (troponin I3, cardiac type)
- PROM1 (prominin 1)
- TNNT2 (troponin T2, cardiac type)
- LPA (lipoprotein(a))
- APOA1 (apolipoprotein A1)
- F5 (coagulation factor V)
